Organism: Homo sapiens
Source: DSigDB
Evidence: text mining of abstracts

Genes named with it (104):
- ABCA1 (ATP binding cassette subfamily A member 1): PMID 21107779, 22758221, 24875530, 20032511, 24670969, 22402736
- ACE (angiotensin I converting enzyme): PMID 25078369, 25016744, 20875803, 24731352, 21030938, 23244362
- ACHE (acetylcholinesterase (Yt blood group)): PMID 24132508, 24828744, 21463622, 24484907, 24655662
- ACP2 (acid phosphatase 2, lysosomal): PMID 22872579, 22872579, 22714012, 21470345, 24651445, 24032653
- ADSL (adenylosuccinate lyase): PMID 24556046, 20950359, 20484304, 20484304, 22870905, 22541557
- AGT (angiotensinogen): PMID 21945966, 21649863, 21987534, 21366648, 21289285, 24872358
- ALB (albumin): PMID 23011837, 22241171, 24468606, 24023762, 24400007, 23669210
- ARG1 (arginase 1): PMID 23552798, 20463604, 23248265, 24133491, 20807889, 23700128
- ARG2 (arginase 2): PMID 20372170, 21297024, 22424639, 23311438, 22860052, 23977269
- ASS1 (argininosuccinate synthase 1): PMID 24556046, 24556046, 22179117, 23348793, 21106532, 21106532
- ATP8A2 (ATPase phospholipid transporting 8A2): PMID 21095190, 22762146, 20955360, 22496288, 20840838, 22389486
- AURKB (aurora kinase B): PMID 20033390, 23075933, 23295407, 24670969, 23278693, 20392817
- AZIN1 (antizyme inhibitor 1): PMID 21893093, 22796489, 23349763, 23994446, 20735257, 22212617
- BCL2 (BCL2 apoptosis regulator): PMID 21067292, 20117988, 24561640, 22874569, 24769303, 21193457
- BDNF-AS (BDNF antisense RNA): PMID 22730318, 23311438, 24709058, 22682406, 24662848
- CASP3 (caspase 3): PMID 22217383, 23111882, 20735257, 24783930, 21239536, 21633669
- CBL (Cbl proto-oncogene): PMID 21704657, 21705678, 23573121, 21775527, 21558877, 20505521
- CDT1 (chromatin licensing and DNA replication factor 1): PMID 22243797, 22243797, 22243797, 22484398, 22363694
- CFB (complement factor B): PMID 20581700, 21600839, 22652774, 22946184, 21247106, 20737913
- CPP (ceruloplasmin pseudogene): PMID 24276021, 22076844, 22824782, 23592439, 23075769, 23777916
- CSF2 (colony stimulating factor 2): PMID 20807889, 22762146, 22762146, 23509148, 23179835
- CSF2RA (colony stimulating factor 2 receptor subunit alpha): PMID 21408021, 23051676, 22683719, 24643075, 24313856, 22871402
- CSN2 (casein beta): PMID 21334187, 20593292, 20484304, 24124612, 24442192
- CYBB (cytochrome b-245 beta chain): PMID 23237808, 21146169, 22652896, 22775217, 21900450, 23011469
- CYCS (cytochrome c, somatic): PMID 24783930, 22511839, 20840838, 19914395, 21959625, 23639812
- CYREN (cell cycle regulator of NHEJ): PMID 20665780, 22392814, 24620430, 20649546, 20146231, 23656351
- DDAH2 (DDAH family member 2, ADMA-independent): PMID 21740101, 22395885, 22395885, 19481782, 23892448, 23892448
- DDR2 (discoidin domain receptor tyrosine kinase 2): PMID 20420373, 21195829, 22306270, 21241742, 23262264, 21861057
- DECR1 (2,4-dienoyl-CoA reductase 1): PMID 25091334, 23237808, 20950274, 22219714, 20669954, 19822207
- DHFR (dihydrofolate reductase): PMID 21945600, 22771373, 21282198, 22711313, 21550412
- EDN1 (endothelin 1): PMID 20852446, 20700864, 20700864, 22153010, 22153010, 21793865
- F9 (coagulation factor IX): PMID 21945819, 23041330, 22387083, 21330347, 20032511, 21139689
- GCG (glucagon): PMID 22872579, 23155712, 22267247, 23321322, 20638985, 23959939
- GGH (gamma-glutamyl hydrolase): PMID 20053922, 24678288, 23155712, 21191143, 24225560, 20499249
- GPX1 (glutathione peroxidase 1): PMID 22004966, 19057978, 22108244, 20697209, 23750308, 23054439
- HBB (hemoglobin subunit beta): PMID 22079739, 20637840, 23730303, 20699748, 19022425, 21240870
- HMOX1 (heme oxygenase 1): PMID 20941610, 21936382, 21936382, 24392309, 24392309, 20392817
- HPD (4-hydroxyphenylpyruvate dioxygenase): PMID 20582959, 23075769, 21781373, 20193760, 21102426, 22002161
- HSD11B1 (hydroxysteroid 11-beta dehydrogenase 1): PMID 22425811, 21078607, 22390933, 22402736, 24319749
- HSPA4 (heat shock protein family A (Hsp70) member 4): PMID 23557067, 20213438, 24049535, 22690838, 20870896, 20729196
- HTR4 (5-hydroxytryptamine receptor 4): PMID 21948842, 23233943, 23708219, 24709058, 23932918, 20171242
- ICAM1 (intercellular adhesion molecule 1): PMID 20476576, 24860943, 25075973, 20199183, 22783057, 22783057
- IFNG (interferon gamma): PMID 20582959, 20582959, 21972595, 19822207, 20812283, 21838704
- IGFBP1 (insulin like growth factor binding protein 1): PMID 21574873, 24678288, 24225560, 21639837, 20300016, 20300016
- IL10 (interleukin 10): PMID 22709481, 24911280, 24022566, 24022566, 23000630, 25075973
- IL13 (interleukin 13): PMID 20463604, 21271567, 20807889, 21439134, 23703655, 23179835
- IL27 (interleukin 27): PMID 22387083, 23703655, 22925810, 24852075, 24852075
- IL4 (interleukin 4): PMID 20463604, 23578782, 24876883, 23690397, 20199183, 21775527
- IL6 (interleukin 6): PMID 20476576, 20582959, 24157697, 23248265, 21835767, 22860431
- INS (insulin): PMID 23696563, 22652429, 21311355, 20356475, 20964645, 24853465
- INSR (insulin receptor): PMID 20608053, 22814017, 20638985, 23875992, 24875530, 21215450
- IRF6 (interferon regulatory factor 6): PMID 22904165, 23832013, 22504132, 21756062, 22193869, 22441699
- ISYNA1 (inositol-3-phosphate synthase 1): PMID 24911425, 19544555, 21338328, 23415229, 23958248, 24834725
- KNG1 (kininogen 1): PMID 23461848, 20309548, 20955360, 22563439, 22178173, 23255592
- KRIT1 (KRIT1 ankyrin repeat containing): PMID 20929532, 23859953, 23624269, 21179168, 21890489, 21270901
- LDHA (lactate dehydrogenase A): PMID 22153010, 22153010, 20735257, 24783930, 22860431, 22047166
- LEP (leptin): PMID 22130738, 20116371, 21379432, 21603776, 22327565, 21721849
- MAPK3 (mitogen-activated protein kinase 3): PMID 21107779, 22758221, 20949368, 24651445, 21871446, 20847306
- MMEL1 (membrane metalloendopeptidase like 1): PMID 23111882, 21945819, 21945819, 22109627, 21078607
- MMP2 (matrix metallopeptidase 2): PMID 19969464, 24176900, 23615040, 23615040, 21154234, 24929619
- MPO (myeloperoxidase): PMID 21693224, 20189593, 20144956, 21915938, 19783707, 21077777
- MTOR (mechanistic target of rapamycin kinase): PMID 22217383, 20844281, 22137265, 19669080, 23732998, 22298573
- NAGS (N-acetylglutamate synthase): PMID 23850694, 23850694, 19533169, 23894642, 21540182, 24465614
- NFKB2 (nuclear factor kappa B subunit 2): PMID 20476576, 20515684, 20138831, 19669080, 20812283, 20144727
- NONO (non-POU domain containing octamer binding): PMID 21293474, 22058149, 19666909, 21834801, 24485076
- NOS3 (nitric oxide synthase 3): PMID 22862164, 22405776, 24708995, 21804013, 22690838, 20097867
- OPTN (optineurin): PMID 21800313, 22484398, 20711410, 21745574, 21986532, 21784147
- PARN (poly(A)-specific ribonuclease): PMID 24422407, 23600390, 24800348, 23796541, 23651488
- PCNA (proliferating cell nuclear antigen): PMID 20138831, 21187161, 22651848, 22698803, 20363363
- PDE5A (phosphodiesterase 5A): PMID 21966881, 20555333, 23343170, 24650588, 22716077
- PHETA1 (PH domain containing endocytic trafficking adaptor 1): PMID 24502017, 24216546, 23613780, 22248664, 19958759, 22698803
- PLAT (plasminogen activator, tissue type): PMID 20736961, 20736961, 21090123, 23060725, 23963368, 23963368
- PLXNA3 (plexin A3): PMID 23150282, 21395290, 24492569, 22691607, 21494411, 24225560
- POMC (proopiomelanocortin): PMID 20299490, 20713972, 20713972, 22958345, 22958345, 19940040
- PPARG (peroxisome proliferator activated receptor gamma): PMID 20117988, 19783707, 21219670, 21704657, 20403454, 20363363
- PRDX2 (peroxiredoxin 2): PMID 23184235, 23461200, 22100620, 21306750, 24138560
- PRRT2 (proline rich transmembrane protein 2): PMID 23665492, 21586674, 23295407, 24447953, 23796541, 21947254
- PRSS3 (serine protease 3): PMID 23613780, 22044387, 23041330, 22109627, 21644850, 23744643
- PTK2B (protein tyrosine kinase 2 beta): PMID 21107779, 23965885, 22140037, 20638985, 23639812, 24021535
- RERE (arginine-glutamic acid dipeptide repeats): PMID 20382162, 20581700, 23840400, 22479507, 23195132, 23993707
- RHO (rhodopsin): PMID 21418189, 20457153, 23712653, 23060725, 23903223, 24531539
- RNASEH2A (ribonuclease H2 subunit A): PMID 23564306, 21874531, 20032511, 20032511, 22435666, 24670969
- ROCK1 (Rho associated coiled-coil containing protein kinase 1): PMID 21660538, 24903103, 21130456, 21289285, 21740411, 20392817
- ROS1 (ROS proto-oncogene 1, receptor tyrosine kinase): PMID 23958248, 21473122, 20560781, 22402674, 25016313, 19969068
- SERPINB2 (serpin family B member 2): PMID 22732180, 22732180, 24176900, 21429569, 21429569, 24092817
- SETD2 (SET domain containing 2, histone lysine methyltransferase): PMID 22572614, 21945600, 20861464, 22552935, 24289078, 22971010
- SGSM3 (small G protein signaling modulator 3): PMID 21885796, 24872358, 23844604, 23639812, 20440620
- SHBG (sex hormone binding globulin): PMID 20616787, 23552121, 25020843, 21633783, 20394743, 20450939
- SLC25A20 (solute carrier family 25 member 20): PMID 20572157, 21777660, 23867002, 23103833, 23625379, 20109498
- SLC25A21 (solute carrier family 25 member 21): PMID 20600019, 20844281, 21814794, 22361732, 24424274, 21874531
- SLC43A2 (solute carrier family 43 member 2): PMID 22482768, 24797296, 24797296, 21453345, 21453345, 21947250
- SLC7A1 (solute carrier family 7 member 1): PMID 21923750, 24040099, 21997536, 23682544, 22238987, 23841815
- SOD1 (superoxide dismutase 1): PMID 23108981, 23195132, 24737326, 23233943, 20448265, 24718676
- TAT (tyrosine aminotransferase): PMID 24506488, 24978295, 20193760, 22617521, 20802528
- TLR4 (toll like receptor 4): PMID 24323884, 22441699, 22758221, 23771660, 24330949, 24330949
- TNF (tumor necrosis factor): PMID 20476576, 20144956, 24060156, 22636782, 21239536, 22860431
- TP53 (tumor protein p53): PMID 25070816, 20117988, 24561640, 24417973, 20735257, 24879052
- TRAPPC9 (trafficking protein particle complex subunit 9): PMID 23615787, 22524440, 22913871, 20095803, 21296066, 23230328
- TRPV5 (transient receptor potential cation channel subfamily V member 5): PMID 21923750, 22194986, 22428068, 20600019, 22870827, 22504132
- TRPV6 (transient receptor potential cation channel subfamily V member 6): PMID 22705145, 22179117, 24428817, 22361732, 21586674, 20558222
- VEGFA (vascular endothelial growth factor A): PMID 19200982, 22541543, 22932761, 24223382, 22572614, 20705916
- VWF (von Willebrand factor): PMID 19167766, 22430123, 24749346, 19700158, 21834801
- WDTC1 (WD and tetratricopeptide repeats 1): PMID 21326340, 19566824, 24593686, 23700444, 24201020
- XDH (xanthine dehydrogenase): PMID 23624269, 20142047, 20142047, 22623885, 21959625, 23720883

Compound: L-arginine
